Breaking out
Homo sapiens, Enrichr library DisGeNET

Set type: genes associated with a disease
Resource: https://www.disgenet.org

Genes (40):
AGA ARVCF C4A CCR1 CDH23 COMT ECM1 ERAP1 ESR1 FAS FGFR2 GP1BB H6PD HIRA HLA-B HPGD IL10 IL12A IL12A-AS1 IL23R JMJD1C KLRC4 LHCGR LPIN2 MEFV
NR3C1 PAPSS2 PRKACA PSTPIP1 RREB1 SEC24C SH3PXD2B SLCO2A1 STAT4 TBX1 TLR4 UBAC2 UFD1 USP8 WNT4
